Ncor1
Mus musculus, miEAA, TransmiR Transcription factors precursor

microRNAs (159):
mmu-mir-1948, mmu-mir-7043, mmu-mir-6997, mmu-mir-6984, mmu-mir-12184, mmu-mir-1970c, mmu-mir-7664, mmu-mir-6715, mmu-mir-3092, mmu-mir-3968, mmu-mir-483, mmu-mir-6349, mmu-mir-6539, mmu-mir-5122, mmu-mir-5135, mmu-mir-1306, mmu-mir-7054, mmu-mir-3618, mmu-mir-26a-1, mmu-mir-7077, mmu-mir-704, mmu-mir-6913, mmu-mir-122, mmu-mir-1668, mmu-mir-7042,
mmu-mir-1960, mmu-mir-3084-2, mmu-mir-103-2, mmu-mir-365-2, mmu-mir-99b, mmu-mir-16-1, mmu-mir-22, mmu-mir-6914, mmu-mir-5623, mmu-mir-3075, mmu-mir-6967-2, mmu-mir-10b, mmu-mir-103-1, mmu-mir-6986, mmu-mir-6951, mmu-mir-6353, mmu-mir-12192, mmu-mir-12205, mmu-mir-6995, mmu-mir-7a-1, mmu-mir-8097, mmu-mir-15a, mmu-let-7e, mmu-mir-7237, mmu-mir-455,
mmu-mir-760, mmu-mir-148b, mmu-mir-29b-2, mmu-mir-6926, mmu-mir-684-1, mmu-mir-32, mmu-mir-7090, mmu-mir-574, mmu-mir-6965, mmu-mir-6979, mmu-mir-664, mmu-mir-1933, mmu-mir-6952, mmu-mir-7019, mmu-mir-7b, mmu-mir-7028, mmu-mir-5130, mmu-mir-6415, mmu-mir-7650, mmu-mir-7687, mmu-mir-6397, mmu-let-7c-2, mmu-mir-5121, mmu-mir-326, mmu-mir-3082,
mmu-mir-3084-1, mmu-mir-28a, mmu-mir-6991, mmu-mir-499, mmu-mir-6963, mmu-mir-3073a, mmu-mir-1936, mmu-mir-7214, mmu-mir-139, mmu-mir-141, mmu-mir-6950, mmu-mir-6956, mmu-mir-3071, mmu-mir-1943, mmu-mir-6996, mmu-mir-1947, mmu-mir-1904, mmu-mir-12198, mmu-mir-6394, mmu-mir-125a, mmu-mir-26b, mmu-mir-5098, mmu-mir-6905, mmu-mir-340, mmu-mir-7212,
mmu-mir-7227, mmu-mir-12185, mmu-mir-687, mmu-mir-1902, mmu-mir-5112, mmu-mir-3065, mmu-mir-6920, mmu-mir-29c, mmu-mir-3473e, mmu-mir-7015, mmu-mir-7059, mmu-mir-7677, mmu-mir-5615-1, mmu-mir-7684, mmu-mir-3109, mmu-mir-7041, mmu-mir-12191, mmu-mir-3073b, mmu-mir-6236, mmu-mir-6943, mmu-mir-6972, mmu-mir-7047, mmu-mir-345, mmu-mir-7087, mmu-mir-5100,
mmu-mir-5113, mmu-mir-7078, mmu-mir-6915, mmu-mir-200c, mmu-let-7b, mmu-mir-7036b, mmu-mir-708, mmu-mir-688, mmu-mir-1903, mmu-mir-6371, mmu-mir-101c, mmu-mir-7663, mmu-mir-6418, mmu-mir-7657, mmu-mir-6993, mmu-mir-1981, mmu-mir-6999, mmu-mir-6925, mmu-mir-7661, mmu-mir-6374, mmu-mir-5123, mmu-mir-5129, mmu-mir-6538, mmu-mir-6930, mmu-mir-5124a,
mmu-mir-6400, mmu-mir-8101, mmu-mir-12182, mmu-mir-6978, mmu-mir-6392, mmu-mir-211, mmu-mir-6998, mmu-mir-12197, mmu-mir-151
